tricuspid valve morphogenesis
Bos taurus, Gene Ontology annotations

The process in which the structure of the tricuspid valve is generated and organized.

Identifier: GO:0003186
Parent terms: is a atrioventricular valve morphogenesis; part of tricuspid valve development
Aspect: biological process
Evidence codes: IEA electronic annotation

Genes annotated directly (2):
- ADAMTS19 (ADAM metallopeptidase with thrombospondin type 1 motif 19): involved in, IEA
- BMPR2 (bone morphogenetic protein receptor type 2): involved in, IEA
